assist
Homo sapiens, Harmonizome dataset GeneRIF Biological Term Annotations

Set type: biological term
Association: gene-biological term associations from literature-supported statements describing functions of genes
Measurement: association by literature curation

Genes (79):
ABCB1 ABCC1 ADD2 ADRB1 AIMP1 ALPL ATAD3A ATIC ATOX1 ATP2A2 ATP7A BIRC5 CBFB CCL5 CIAO1 CIAO2A CIAO2B CRP CYP2C9 DEFB4A EDN1 EGFR EVC2 FMR1 GAPDHS
HLA-G HNRNPH1 HRG HSD17B10 HSPA5 IL1B IL6ST ITGA4 ITGA5 ITGAM ITGB1 ITGB2 KIT KLK3 KRAS LGR5 LTF LUM MIR375 MTHFR MYB NANOG NAPSA NKX2-2 NPPB
NUP160 OPRD1 OXT PCA3 PDIA3 PHOX2B PTGS2 REN ROR1 RUNX1 S100B SMAD7 SNX9 STAT6 TAPBP TERC TERT TGFB1 TNF TNFSF14 TNNI3 TNPO3 TP53 TSC2 TXN
VEGFC VKORC1 VWF XRCC5
